peptidyl-lysine desuccinylation
Xenopus laevis, Gene Ontology annotations

The removal of a succinyl group (CO-CH2-CH2-CO) from a succinylated lysine residue in a peptide or protein.

Identifier: GO:0036049
Parent terms: is a peptidyl-lysine modification; is a protein desuccinylation
Aspect: biological process
Evidence codes: ISS sequence or structural similarity

Genes annotated directly (2):
- sirt5.L (sirtuin 5 L homeolog): acts upstream of or within, ISS
- sirt5.S (sirtuin 5 S homeolog): acts upstream of or within, ISS
